Organism: Homo sapiens
Source: Harmonizome dataset GeneSigDB Published Gene Signatures
Set type: PubMedID
Association: gene-PubMedID associations by PubMedID of publication reporting gene signature
Measurement: association by data aggregation

Genes (44):
SERPINE1, ITGB2, COL1A2, FMOD, FSTL1, LIPA, C1QB, ELN, FSCN1, C1QC, CTSD, ACP5, LGMN, FBN1, IGF1, BCL3, FCER1G, CAPG, MPEG1, FCGR2B, GADD45G, CSF2RBP1, SPP1, ALOX5AP, COL5A2,
MMP14, BASP1, S100A4, SCARB1, CFB, LGALS1, TGFBI, CD68, C1QA, CDKN1A, AREG, SERPINE2, LILRB4, LCN2, COL1A1, SAA3P, CTPS1, TNC, CTSK

Gene set: 18403781-SuppTable1
Study: PMID:18403781
Link: http://genesigdb.org/genesigdb/signaturedetail.jsp?signatureId=18403781-SuppTable1
